cytochrome c-heme linkage (GO:0018063)
Mus musculus, miEAA, GO Annotations indirect mature

microRNAs (5):
mmu-miR-290a-5p, mmu-miR-292a-5p, mmu-miR-3087-3p, mmu-miR-3099-3p, mmu-miR-3470b
